GO term: immunoglobulin heavy chain V-D-J recombination
Species: Homo sapiens
Database: Gene Ontology annotations
Description: The process in which immunoglobulin heavy chain V, D, and J gene segments are recombined within a single locus utilizing the conserved heptamer and nonomer recombination signal sequences (RSS).
Identifier: GO:0071707
Synonyms: immunoglobulin V-D-J joining
Parent terms: is a immunoglobulin V(D)J recombination
Aspect: biological process
Evidence codes: IEA electronic annotation

Genes annotated directly: involved in, IEA (4):
NCAPH, SMC2, SMC4, YY1
